microRNA set: Cul3-RING ubiquitin ligase complex (GO:0031463)
Species: Homo sapiens
Database: miEAA, GO Annotations indirect mature

microRNAs (775):
hsa-let-7b-5p, hsa-let-7d-5p, hsa-let-7e-5p, hsa-miR-1-3p, hsa-miR-100-5p, hsa-miR-101-3p, hsa-miR-103b, hsa-miR-105-5p, hsa-miR-106b-5p, hsa-miR-10a-5p, hsa-miR-10b-3p, hsa-miR-10b-5p, hsa-miR-1182, hsa-miR-1184, hsa-miR-1197, hsa-miR-1199-5p, hsa-miR-1205, hsa-miR-1207-5p, hsa-miR-122-5p, hsa-miR-1225-3p, hsa-miR-1225-5p, hsa-miR-1229-5p, hsa-miR-1233-3p, hsa-miR-1236-3p, hsa-miR-1237-3p,
hsa-miR-124-3p, hsa-miR-1245a, hsa-miR-1245b-3p, hsa-miR-1248, hsa-miR-1249-5p, hsa-miR-1252-3p, hsa-miR-1255a, hsa-miR-1255b-5p, hsa-miR-125a-3p, hsa-miR-1260a, hsa-miR-1260b, hsa-miR-1262, hsa-miR-1265, hsa-miR-1266-3p, hsa-miR-1266-5p, hsa-miR-1271-3p, hsa-miR-1273h-3p, hsa-miR-1273h-5p, hsa-miR-1277-5p, hsa-miR-129-5p, hsa-miR-1296-3p, hsa-miR-1296-5p, hsa-miR-1301-3p, hsa-miR-1302, hsa-miR-1303,
hsa-miR-1304-3p, hsa-miR-1305, hsa-miR-1306-5p, hsa-miR-1307-3p, hsa-miR-130a-3p, hsa-miR-130b-3p, hsa-miR-134-5p, hsa-miR-138-2-3p, hsa-miR-139-3p, hsa-miR-141-3p, hsa-miR-141-5p, hsa-miR-143-5p, hsa-miR-144-5p, hsa-miR-1468-3p, hsa-miR-1470, hsa-miR-147a, hsa-miR-148b-3p, hsa-miR-149-3p, hsa-miR-149-5p, hsa-miR-150-5p, hsa-miR-151a-3p, hsa-miR-155-5p, hsa-miR-15a-5p, hsa-miR-15b-5p, hsa-miR-16-5p,
hsa-miR-17-3p, hsa-miR-17-5p, hsa-miR-181a-5p, hsa-miR-181b-5p, hsa-miR-181c-5p, hsa-miR-181d-5p, hsa-miR-183-5p, hsa-miR-186-3p, hsa-miR-187-5p, hsa-miR-188-3p, hsa-miR-188-5p, hsa-miR-18a-3p, hsa-miR-18a-5p, hsa-miR-18b-5p, hsa-miR-190a-3p, hsa-miR-190a-5p, hsa-miR-190b-5p, hsa-miR-1910-3p, hsa-miR-1911-3p, hsa-miR-192-5p, hsa-miR-193a-3p, hsa-miR-193b-3p, hsa-miR-193b-5p, hsa-miR-194-5p, hsa-miR-195-5p,
hsa-miR-196a-5p, hsa-miR-197-3p, hsa-miR-197-5p, hsa-miR-1972, hsa-miR-1976, hsa-miR-19a-3p, hsa-miR-19b-3p, hsa-miR-200a-3p, hsa-miR-200b-3p, hsa-miR-200c-3p, hsa-miR-203a-3p, hsa-miR-203b-3p, hsa-miR-204-5p, hsa-miR-205-3p, hsa-miR-2054, hsa-miR-20a-5p, hsa-miR-20b-5p, hsa-miR-21-5p, hsa-miR-211-3p, hsa-miR-211-5p, hsa-miR-2113, hsa-miR-2116-3p, hsa-miR-212-5p, hsa-miR-214-5p, hsa-miR-215-3p,
hsa-miR-215-5p, hsa-miR-218-1-3p, hsa-miR-218-5p, hsa-miR-22-3p, hsa-miR-221-3p, hsa-miR-222-3p, hsa-miR-224-3p, hsa-miR-224-5p, hsa-miR-2276-3p, hsa-miR-2276-5p, hsa-miR-2277-3p, hsa-miR-2278, hsa-miR-23b-3p, hsa-miR-2467-3p, hsa-miR-2681-5p, hsa-miR-2682-5p, hsa-miR-26a-5p, hsa-miR-26b-5p, hsa-miR-28-5p, hsa-miR-296-3p, hsa-miR-299-5p, hsa-miR-29a-3p, hsa-miR-29a-5p, hsa-miR-29b-1-5p, hsa-miR-29b-2-5p,
hsa-miR-301a-3p, hsa-miR-301a-5p, hsa-miR-301b-3p, hsa-miR-301b-5p, hsa-miR-302a-3p, hsa-miR-302b-3p, hsa-miR-302c-3p, hsa-miR-302d-3p, hsa-miR-302e, hsa-miR-30a-5p, hsa-miR-30b-3p, hsa-miR-30b-5p, hsa-miR-30c-1-3p, hsa-miR-30c-2-3p, hsa-miR-30c-5p, hsa-miR-30d-5p, hsa-miR-30e-5p, hsa-miR-3116, hsa-miR-3117-3p, hsa-miR-3117-5p, hsa-miR-3118, hsa-miR-3120-3p, hsa-miR-3121-3p, hsa-miR-3122, hsa-miR-3124-3p,
hsa-miR-3127-5p, hsa-miR-3128, hsa-miR-3132, hsa-miR-3135a, hsa-miR-3135b, hsa-miR-3136-5p, hsa-miR-3145-3p, hsa-miR-3148, hsa-miR-3150a-3p, hsa-miR-3150b-3p, hsa-miR-3151-5p, hsa-miR-3152-5p, hsa-miR-3153, hsa-miR-3154, hsa-miR-3156-3p, hsa-miR-3157-3p, hsa-miR-3157-5p, hsa-miR-3158-5p, hsa-miR-3161, hsa-miR-3163, hsa-miR-3165, hsa-miR-3169, hsa-miR-3173-3p, hsa-miR-3175, hsa-miR-3177-5p,
hsa-miR-3179, hsa-miR-3180-5p, hsa-miR-3182, hsa-miR-3183, hsa-miR-3187-3p, hsa-miR-3189-3p, hsa-miR-3189-5p, hsa-miR-3194-3p, hsa-miR-32-5p, hsa-miR-323a-3p, hsa-miR-324-5p, hsa-miR-325, hsa-miR-329-3p, hsa-miR-330-5p, hsa-miR-335-5p, hsa-miR-339-5p, hsa-miR-340-5p, hsa-miR-34a-3p, hsa-miR-34a-5p, hsa-miR-34b-5p, hsa-miR-34c-5p, hsa-miR-3529-3p, hsa-miR-3529-5p, hsa-miR-3605-5p, hsa-miR-3606-3p,
hsa-miR-3611, hsa-miR-3613-3p, hsa-miR-3613-5p, hsa-miR-3616-3p, hsa-miR-3617-5p, hsa-miR-3618, hsa-miR-362-3p, hsa-miR-3622b-5p, hsa-miR-3652, hsa-miR-365a-3p, hsa-miR-365a-5p, hsa-miR-365b-5p, hsa-miR-3660, hsa-miR-3662, hsa-miR-3663-5p, hsa-miR-3664-5p, hsa-miR-3665, hsa-miR-3666, hsa-miR-3672, hsa-miR-3674, hsa-miR-3678-3p, hsa-miR-3686, hsa-miR-3688-5p, hsa-miR-3689a-3p, hsa-miR-3689a-5p,
hsa-miR-3689b-3p, hsa-miR-3689b-5p, hsa-miR-3689c, hsa-miR-3689e, hsa-miR-3689f, hsa-miR-369-3p, hsa-miR-3691-3p, hsa-miR-370-3p, hsa-miR-3714, hsa-miR-371a-5p, hsa-miR-371b-5p, hsa-miR-372-3p, hsa-miR-372-5p, hsa-miR-373-3p, hsa-miR-373-5p, hsa-miR-374a-5p, hsa-miR-374b-5p, hsa-miR-374c-3p, hsa-miR-375-3p, hsa-miR-377-3p, hsa-miR-378a-5p, hsa-miR-379-5p, hsa-miR-380-3p, hsa-miR-382-5p, hsa-miR-383-3p,
hsa-miR-3908, hsa-miR-3909, hsa-miR-3910, hsa-miR-3911, hsa-miR-3913-5p, hsa-miR-3914, hsa-miR-3918, hsa-miR-3925-5p, hsa-miR-3928-3p, hsa-miR-3929, hsa-miR-3934-5p, hsa-miR-3936, hsa-miR-3941, hsa-miR-3942-3p, hsa-miR-3942-5p, hsa-miR-3975, hsa-miR-3976, hsa-miR-410-3p, hsa-miR-423-5p, hsa-miR-424-5p, hsa-miR-425-5p, hsa-miR-4252, hsa-miR-4259, hsa-miR-4262, hsa-miR-4265,
hsa-miR-4267, hsa-miR-4270, hsa-miR-4273, hsa-miR-4277, hsa-miR-4279, hsa-miR-4282, hsa-miR-4284, hsa-miR-4287, hsa-miR-429, hsa-miR-4294, hsa-miR-4295, hsa-miR-4296, hsa-miR-4298, hsa-miR-4299, hsa-miR-4301, hsa-miR-4302, hsa-miR-431-5p, hsa-miR-4310, hsa-miR-4322, hsa-miR-4325, hsa-miR-4330, hsa-miR-4422, hsa-miR-4425, hsa-miR-4428, hsa-miR-4430,
hsa-miR-4433b-5p, hsa-miR-4434, hsa-miR-4435, hsa-miR-4436b-3p, hsa-miR-4439, hsa-miR-4441, hsa-miR-4445-5p, hsa-miR-4446-5p, hsa-miR-4447, hsa-miR-4450, hsa-miR-4451, hsa-miR-4457, hsa-miR-4468, hsa-miR-4469, hsa-miR-4470, hsa-miR-4472, hsa-miR-4473, hsa-miR-4474-3p, hsa-miR-4474-5p, hsa-miR-4475, hsa-miR-4477a, hsa-miR-4478, hsa-miR-4482-3p, hsa-miR-4494, hsa-miR-4495,
hsa-miR-449a, hsa-miR-449b-5p, hsa-miR-449c-5p, hsa-miR-4501, hsa-miR-4503, hsa-miR-450a-1-3p, hsa-miR-4510, hsa-miR-4513, hsa-miR-4514, hsa-miR-4516, hsa-miR-4518, hsa-miR-4521, hsa-miR-4524a-5p, hsa-miR-4524b-5p, hsa-miR-4526, hsa-miR-4528, hsa-miR-4531, hsa-miR-4536-5p, hsa-miR-454-3p, hsa-miR-4632-5p, hsa-miR-4635, hsa-miR-4638-5p, hsa-miR-4639-3p, hsa-miR-4639-5p, hsa-miR-4645-3p,
hsa-miR-4645-5p, hsa-miR-4646-3p, hsa-miR-4650-3p, hsa-miR-4652-3p, hsa-miR-4659a-3p, hsa-miR-4659b-3p, hsa-miR-4662a-5p, hsa-miR-4663, hsa-miR-4666b, hsa-miR-4667-3p, hsa-miR-4667-5p, hsa-miR-4668-3p, hsa-miR-4668-5p, hsa-miR-4670-3p, hsa-miR-4671-3p, hsa-miR-4673, hsa-miR-4677-3p, hsa-miR-4677-5p, hsa-miR-4679, hsa-miR-4680-5p, hsa-miR-4685-3p, hsa-miR-4685-5p, hsa-miR-4686, hsa-miR-4689, hsa-miR-4692,
hsa-miR-4694-3p, hsa-miR-4695-5p, hsa-miR-4697-3p, hsa-miR-4698, hsa-miR-4700-3p, hsa-miR-4700-5p, hsa-miR-4701-3p, hsa-miR-4701-5p, hsa-miR-4703-5p, hsa-miR-4705, hsa-miR-4707-3p, hsa-miR-4708-3p, hsa-miR-4709-3p, hsa-miR-4709-5p, hsa-miR-4710, hsa-miR-4713-5p, hsa-miR-4714-3p, hsa-miR-4716-5p, hsa-miR-4723-3p, hsa-miR-4728-5p, hsa-miR-4731-3p, hsa-miR-4735-3p, hsa-miR-4738-3p, hsa-miR-4740-3p, hsa-miR-4742-3p,
hsa-miR-4743-3p, hsa-miR-4755-3p, hsa-miR-4755-5p, hsa-miR-4759, hsa-miR-4761-5p, hsa-miR-4763-3p, hsa-miR-4763-5p, hsa-miR-4764-5p, hsa-miR-4766-3p, hsa-miR-4768-5p, hsa-miR-4772-3p, hsa-miR-4778-3p, hsa-miR-4779, hsa-miR-4780, hsa-miR-4781-3p, hsa-miR-4784, hsa-miR-4793-3p, hsa-miR-4801, hsa-miR-4803, hsa-miR-484, hsa-miR-485-5p, hsa-miR-487b-3p, hsa-miR-490-3p, hsa-miR-491-5p, hsa-miR-493-5p,
hsa-miR-497-5p, hsa-miR-498-5p, hsa-miR-499b-5p, hsa-miR-5006-3p, hsa-miR-5008-5p, hsa-miR-500b-3p, hsa-miR-5010-3p, hsa-miR-5011-5p, hsa-miR-502-5p, hsa-miR-503-5p, hsa-miR-504-3p, hsa-miR-505-3p, hsa-miR-505-5p, hsa-miR-506-3p, hsa-miR-508-5p, hsa-miR-5088-3p, hsa-miR-510-5p, hsa-miR-511-3p, hsa-miR-511-5p, hsa-miR-512-3p, hsa-miR-513a-3p, hsa-miR-513a-5p, hsa-miR-513c-3p, hsa-miR-5187-3p, hsa-miR-518a-5p,
hsa-miR-5191, hsa-miR-5193, hsa-miR-5197-3p, hsa-miR-519a-3p, hsa-miR-519b-3p, hsa-miR-519c-3p, hsa-miR-519d-3p, hsa-miR-520a-3p, hsa-miR-520a-5p, hsa-miR-520b-3p, hsa-miR-520c-3p, hsa-miR-520d-3p, hsa-miR-520d-5p, hsa-miR-520e-3p, hsa-miR-520f-3p, hsa-miR-521, hsa-miR-522-3p, hsa-miR-524-5p, hsa-miR-525-5p, hsa-miR-527, hsa-miR-532-3p, hsa-miR-539-5p, hsa-miR-542-3p, hsa-miR-544a, hsa-miR-545-5p,
hsa-miR-548a-3p, hsa-miR-548aj-5p, hsa-miR-548ao-3p, hsa-miR-548ar-3p, hsa-miR-548au-3p, hsa-miR-548aw, hsa-miR-548az-3p, hsa-miR-548az-5p, hsa-miR-548c-3p, hsa-miR-548e-3p, hsa-miR-548f-3p, hsa-miR-548f-5p, hsa-miR-548g-3p, hsa-miR-548g-5p, hsa-miR-548n, hsa-miR-548s, hsa-miR-548t-5p, hsa-miR-548u, hsa-miR-548v, hsa-miR-548x-5p, hsa-miR-550a-3-5p, hsa-miR-550a-5p, hsa-miR-558, hsa-miR-5580-3p, hsa-miR-5581-3p,
hsa-miR-5582-3p, hsa-miR-5584-5p, hsa-miR-5587-5p, hsa-miR-5589-3p, hsa-miR-561-3p, hsa-miR-5680, hsa-miR-5689, hsa-miR-5691, hsa-miR-5692a, hsa-miR-5692b, hsa-miR-5692c, hsa-miR-5693, hsa-miR-5698, hsa-miR-5699-5p, hsa-miR-5701, hsa-miR-5703, hsa-miR-582-3p, hsa-miR-582-5p, hsa-miR-583, hsa-miR-584-3p, hsa-miR-588, hsa-miR-589-5p, hsa-miR-591, hsa-miR-593-5p, hsa-miR-595,
hsa-miR-599, hsa-miR-600, hsa-miR-601, hsa-miR-603, hsa-miR-605-5p, hsa-miR-6072, hsa-miR-6077, hsa-miR-6081, hsa-miR-6089, hsa-miR-610, hsa-miR-6124, hsa-miR-6127, hsa-miR-6129, hsa-miR-6130, hsa-miR-6131, hsa-miR-6132, hsa-miR-6133, hsa-miR-615-3p, hsa-miR-616-5p, hsa-miR-619-3p, hsa-miR-622, hsa-miR-623, hsa-miR-627-3p, hsa-miR-627-5p, hsa-miR-628-3p,
hsa-miR-636, hsa-miR-641, hsa-miR-642a-5p, hsa-miR-642b-5p, hsa-miR-644a, hsa-miR-646, hsa-miR-647, hsa-miR-6499-3p, hsa-miR-6501-3p, hsa-miR-6504-3p, hsa-miR-6505-5p, hsa-miR-6507-3p, hsa-miR-6508-5p, hsa-miR-651-3p, hsa-miR-6511a-5p, hsa-miR-6512-3p, hsa-miR-6513-5p, hsa-miR-6514-3p, hsa-miR-6515-3p, hsa-miR-6516-5p, hsa-miR-652-3p, hsa-miR-657, hsa-miR-659-3p, hsa-miR-661, hsa-miR-665,
hsa-miR-670-5p, hsa-miR-671-5p, hsa-miR-6715a-3p, hsa-miR-6715b-3p, hsa-miR-6719-3p, hsa-miR-6720-5p, hsa-miR-6721-5p, hsa-miR-6730-3p, hsa-miR-6733-3p, hsa-miR-6733-5p, hsa-miR-6734-3p, hsa-miR-6735-5p, hsa-miR-6736-3p, hsa-miR-6736-5p, hsa-miR-6739-3p, hsa-miR-6739-5p, hsa-miR-6741-3p, hsa-miR-6742-3p, hsa-miR-6742-5p, hsa-miR-6746-5p, hsa-miR-6749-3p, hsa-miR-675-3p, hsa-miR-6751-3p, hsa-miR-6753-3p, hsa-miR-6754-5p,
hsa-miR-6755-5p, hsa-miR-6756-5p, hsa-miR-6758-5p, hsa-miR-6759-5p, hsa-miR-6763-5p, hsa-miR-6766-5p, hsa-miR-6767-5p, hsa-miR-6769b-3p, hsa-miR-6770-5p, hsa-miR-6773-3p, hsa-miR-6776-5p, hsa-miR-6778-3p, hsa-miR-6779-5p, hsa-miR-6780a-5p, hsa-miR-6780b-3p, hsa-miR-6785-5p, hsa-miR-6788-5p, hsa-miR-6789-3p, hsa-miR-6790-3p, hsa-miR-6791-3p, hsa-miR-6792-5p, hsa-miR-6793-3p, hsa-miR-6794-3p, hsa-miR-6796-5p, hsa-miR-6797-5p,
hsa-miR-6799-5p, hsa-miR-6804-5p, hsa-miR-6805-3p, hsa-miR-6807-5p, hsa-miR-6808-5p, hsa-miR-6811-3p, hsa-miR-6814-5p, hsa-miR-6817-3p, hsa-miR-6819-3p, hsa-miR-6821-3p, hsa-miR-6823-5p, hsa-miR-6825-5p, hsa-miR-6829-3p, hsa-miR-6832-3p, hsa-miR-6832-5p, hsa-miR-6833-3p, hsa-miR-6835-3p, hsa-miR-6836-3p, hsa-miR-6836-5p, hsa-miR-6837-5p, hsa-miR-6838-5p, hsa-miR-6841-5p, hsa-miR-6842-3p, hsa-miR-6844, hsa-miR-6845-3p,
hsa-miR-6847-3p, hsa-miR-6847-5p, hsa-miR-6849-3p, hsa-miR-6852-3p, hsa-miR-6852-5p, hsa-miR-6854-5p, hsa-miR-6855-3p, hsa-miR-6856-3p, hsa-miR-6856-5p, hsa-miR-6857-3p, hsa-miR-6857-5p, hsa-miR-6858-5p, hsa-miR-6864-3p, hsa-miR-6866-3p, hsa-miR-6867-3p, hsa-miR-6868-3p, hsa-miR-6871-3p, hsa-miR-6872-3p, hsa-miR-6873-3p, hsa-miR-6873-5p, hsa-miR-6875-3p, hsa-miR-6877-3p, hsa-miR-6879-3p, hsa-miR-6879-5p, hsa-miR-6880-5p,
hsa-miR-6882-3p, hsa-miR-6882-5p, hsa-miR-6883-5p, hsa-miR-6884-5p, hsa-miR-6886-3p, hsa-miR-6887-3p, hsa-miR-6888-5p, hsa-miR-6890-3p, hsa-miR-6891-3p, hsa-miR-6891-5p, hsa-miR-6892-3p, hsa-miR-6893-3p, hsa-miR-6893-5p, hsa-miR-6894-3p, hsa-miR-6894-5p, hsa-miR-6895-3p, hsa-miR-6895-5p, hsa-miR-7-5p, hsa-miR-7106-5p, hsa-miR-7107-3p, hsa-miR-7108-5p, hsa-miR-7110-3p, hsa-miR-7111-3p, hsa-miR-7113-3p, hsa-miR-7113-5p,
hsa-miR-7153-3p, hsa-miR-7156-5p, hsa-miR-7157-5p, hsa-miR-7158-3p, hsa-miR-7159-3p, hsa-miR-7161-5p, hsa-miR-760, hsa-miR-764, hsa-miR-766-3p, hsa-miR-7703, hsa-miR-7705, hsa-miR-7843-5p, hsa-miR-7848-3p, hsa-miR-7851-3p, hsa-miR-7853-5p, hsa-miR-7855-5p, hsa-miR-7974, hsa-miR-7975, hsa-miR-7977, hsa-miR-8055, hsa-miR-8062, hsa-miR-8063, hsa-miR-8067, hsa-miR-8071, hsa-miR-8078,
hsa-miR-8079, hsa-miR-8083, hsa-miR-8084, hsa-miR-8086, hsa-miR-8089, hsa-miR-8485, hsa-miR-873-5p, hsa-miR-874-3p, hsa-miR-877-3p, hsa-miR-887-5p, hsa-miR-891a-3p, hsa-miR-892b, hsa-miR-924, hsa-miR-92a-1-5p, hsa-miR-92a-2-5p, hsa-miR-92a-3p, hsa-miR-92b-3p, hsa-miR-93-5p, hsa-miR-938, hsa-miR-940, hsa-miR-942-5p, hsa-miR-9500, hsa-miR-98-5p, hsa-miR-99a-5p, hsa-miR-99b-5p
